microRNA set: chr3 88215171 88215670
Species: Mus musculus
Database: miEAA, miRBase Cluster precursor

microRNAs (3):
mmu-mir-9b-1 mmu-mir-9-1 mmu-mir-3093
